Set: MP_ABNORMAL_GLANS_PENIS_MORPHOLOGY
Species: Mus musculus
Database: MSigDB 2026.2.Mm, Mammalian Phenotype Ontology
Description: any structural anomaly of the conic expansion of the corpus spongiosum that forms the head of the penis
Exact source: MP:0009102

Members (15):
Hoxa13, Eda, Gnrhr, Apc, Sgta, Uaca, Nhlh2, Mab21l1, Ptch1, Per2, Kctd13, Traf6, Kiss1r, Hoxd13, Lepr
